Pectus carinatum
Homo sapiens, Human Phenotype Ontology gene annotations

A deformity of the chest caused by overgrowth of the ribs and characterized by protrusion of the sternum.

Identifier: HP:0000768
Synonyms: Pigeon chest
Parent terms: is a Abnormal sternum morphology
Child terms with annotated genes: Superior pectus carinatum (4)

Genes with this phenotype in their diseases (182):
- ACP5: Spondyloenchondrodysplasia (ORPHA:1855, very rare)
- ACTB: Becker nevus syndrome (ORPHA:64755, frequent)
- AGA: Aspartylglucosaminuria (ORPHA:93, frequent)
- ALDH3A2: Sjögren-Larsson syndrome (ORPHA:816, very rare)
- AP1G1: Usmani-Riazuddin syndrome, autosomal dominant (OMIM:619467, 1/7)
- ARL3: Joubert syndrome 35 (OMIM:618161, 1/4)
- ARSB: mucopolysaccharidosis type 6 (OMIM:253200, 22/28)
- ASH1L: intellectual developmental disorder, autosomal dominant 52 (OMIM:617796, 1/1)
- ATAD3A: Ocular anomalies-axonal neuropathy-developmental delay syndrome (ORPHA:496790, occasional); Harel-Yoon syndrome (OMIM:617183, 2/8)
- ATP2B1: intellectual developmental disorder, autosomal dominant 66 (OMIM:619910, 1/12)
- ATP7A: occipital horn syndrome (OMIM:304150); Occipital horn syndrome (ORPHA:198, frequent)
- B3GALT6: B3GALT6-related spondylodysplastic Ehlers-Danlos syndrome (ORPHA:536467, occasional)
- B3GAT3: Larsen-like syndrome, B3GAT3 type (OMIM:245600, occasional)
- B4GALT7 (beta-1,4-galactosyltransferase 7): Ehlers-Danlos syndrome, spondylodysplastic type, 1 (OMIM:130070)
- BGN (biglycan): X-linked spondyloepimetaphyseal dysplasia (OMIM:300106)
- BMP1: osteogenesis imperfecta type 13 (OMIM:614856, 1/2)
- BMP2: 20p12.3 microdeletion syndrome (ORPHA:261295, occasional)
- BRAF: cardiofaciocutaneous syndrome 1 (OMIM:115150); Noonan syndrome with multiple lentigines (ORPHA:500, frequent); Noonan syndrome 7 (OMIM:613706); 1 more
- BRD4 (bromodomain containing 4): Cornelia de Lange syndrome 6 (OMIM:620568, 1/1)
- CBL: Noonan syndrome (ORPHA:648, very frequent)
- CBS: Homocystinuria due to cystathionine beta-synthase deficiency (ORPHA:394, frequent); classic homocystinuria (OMIM:236200, 1/3)
- CHRM3: prune belly syndrome (OMIM:100100)
- CHST3: Larsen-like syndrome, B3GAT3 type (OMIM:245600, occasional)
- COG4: microcephalic osteodysplastic dysplasia, Saul-Wilson type (OMIM:618150)
- COL11A2: Autosomal dominant otospondylomegaepiphyseal dysplasia (ORPHA:166100, occasional)
- COL13A1: congenital myasthenic syndrome 19 (OMIM:616720, 3/3)
- COL2A1: spondyloperipheral dysplasia (OMIM:271700); spondylometaphyseal dysplasia, 'corner fracture' type (OMIM:184255, 4/8); spondyloepimetaphyseal dysplasia, Strudwick type (OMIM:184250, 2/2); 3 more
- CSF1R: brain abnormalities, neurodegeneration, and dysosteosclerosis (OMIM:618476, 1/4)
- CUL7: 3M syndrome 1 (OMIM:273750, 1/1)
- DDR2: spondyloepimetaphyseal dysplasia-short limb-abnormal calcification syndrome (OMIM:271665, 1/2)
- DST: congenital myopathy 29 (OMIM:621510, 1/13)
- DVL1: Autosomal dominant Robinow syndrome (ORPHA:3107, occasional)
- DVL3: Autosomal dominant Robinow syndrome (ORPHA:3107, occasional)
- DYM: Dyggve-Melchior-Clausen disease (ORPHA:239, frequent); Dyggve-Melchior-Clausen disease (OMIM:223800, 13/15)
- ERI1: spondyloepimetaphyseal dysplasia, Guo-Campeau type (OMIM:620663, 1/1)
- EVC: Ellis-van Creveld syndrome (OMIM:225500)
- EVC2: Ellis-van Creveld syndrome (OMIM:225500)
- FAM149B1: Joubert syndrome 36 (OMIM:618763, 1/4)
- FBN1: MASS Syndrome (OMIM:604308, 1/4); Shprintzen-Goldberg syndrome (ORPHA:2462, frequent); Neonatal Marfan syndrome (ORPHA:284979, very frequent); 2 more
- FBN2: congenital contractural arachnodactyly (OMIM:121050, 4/14)
- FEM1B (fem-1 homolog B): neurodevelopmental disorder with behavioral, ear, and skeletal abnormalities (OMIM:621263, 1/1)
- FGFR2: Apert syndrome (OMIM:101200, 1/2)
- FKBP10: Bruck syndrome 1 (OMIM:259450)
- FLNB: spondylocarpotarsal synostosis syndrome (OMIM:272460); Larsen syndrome (OMIM:150250); Spondylocarpotarsal synostosis (ORPHA:3275, frequent)
- FN1: spondylometaphyseal dysplasia, 'corner fracture' type (OMIM:184255, 4/8); Spondylometaphyseal dysplasia, 'corner fracture' type (ORPHA:93315, frequent)
- FRYL: Pan-Chung-Bellen syndrome (OMIM:621049, 1/1)
- FZD2: Autosomal dominant Robinow syndrome (ORPHA:3107, occasional)
- G6PC3: autosomal recessive severe congenital neutropenia due to G6PC3 deficiency (OMIM:612541)
- GALNS: mucopolysaccharidosis type 4A (OMIM:253000, 1/1)
- GLB1: GM1 gangliosidosis type 1 (ORPHA:79255, occasional)
- GNPTAB: mucolipidosis type III, alpha/beta (OMIM:252600, 1/1)
- GNPTG: GNPTG-mucolipidosis (OMIM:252605)
- GORAB: Geroderma osteodysplastica (ORPHA:2078, occasional)
- GPC3: Simpson-Golabi-Behmel syndrome type 1 (OMIM:312870, 1/6)
- GTPBP1: neurodevelopmental disorder with characteristic facial and ectodermal features and tetraparesis 1 (OMIM:620888, 2/2)
- GTPBP2: Jaberi-Elahi syndrome (OMIM:617988, 2/14)
- GUSB: mucopolysaccharidosis type 7 (OMIM:253220)
- GZF1: joint laxity, short stature, and myopia (OMIM:617662, 2/5)
- HBA1: Alpha-thalassemia-intellectual disability syndrome linked to chromosome 16 (ORPHA:98791, frequent)
- HBA2 (hemoglobin subunit alpha 2): Alpha-thalassemia-intellectual disability syndrome linked to chromosome 16 (ORPHA:98791, frequent)
- HDAC4 (histone deacetylase 4): neurodevelopmental disorder with central hypotonia and dysmorphic facies (OMIM:619797, 1/6)
- HNRNPH1: neurodevelopmental disorder with craniofacial dysmorphism and skeletal defects (OMIM:620083, 1/7)
- HNRNPH2: intellectual developmental disorder, X-linked, syndromic, Bain type (OMIM:300986, 1/6)
- HRAS: Costello syndrome (OMIM:218040)
- HSPG2 (heparan sulfate proteoglycan 2): Schwartz-Jampel syndrome type 1 (OMIM:255800); Schwartz-Jampel syndrome (ORPHA:800, frequent)
- HYOU1: granulocytopenia with immunoglobulin abnormality (OMIM:233600, 1/1)
- IHH: Acrocapitofemoral dysplasia (ORPHA:63446, occasional); acrocapitofemoral dysplasia (OMIM:607778, 1/6)
- IL6ST: immunodeficiency 94 with autoinflammation and dysmorphic facies (OMIM:619750, 1/1)
- IPO8: Loeys-Dietz syndrome (ORPHA:60030, occasional); VISS syndrome (OMIM:619472, 4/21)
- ITPR3 (inositol 1,4,5-trisphosphate receptor type 3): immunodeficiency 133 (OMIM:621254, 1/1)
- KDM2B: neurodevelopmental disorder with congenital cardiac defects and variable renal and ocular abnormalities (OMIM:621474, 1/1)
- KIF7: Macrocephaly with Multiple Epiphyseal Dysplasia and Distinctive Facies (OMIM:607131)
- KRAS: cardiofaciocutaneous syndrome 1 (OMIM:115150); Noonan syndrome 3 (OMIM:609942, 1/12); Noonan syndrome (ORPHA:648, very frequent)
- KRT5: epidermolysis bullosa simplex 2d, generalized, intermediate or severe, autosomal recessive (OMIM:619599, 1/1)
- LGI3 (leucine rich repeat LGI family member 3): intellectual developmental disorder with muscle tone abnormalities and distal skeletal defects (OMIM:620007, 1/16)
- LRRC7: autosomal dominant intellectual developmental disorder 77 (OMIM:621415, 1/1)
- LZTR1: Noonan syndrome 10 (OMIM:616564, 2/7); Noonan syndrome 2 (OMIM:605275, 3/27); Noonan syndrome (ORPHA:648, very frequent)
- MAN1B1: MAN1B1-CDG (ORPHA:397941, occasional)
- MAN2B1: Alpha-mannosidosis, infantile form (ORPHA:309282, occasional); alpha-mannosidosis (OMIM:248500)
- MAP2K1: cardiofaciocutaneous syndrome 1 (OMIM:115150)
- MAP2K2: cardiofaciocutaneous syndrome 1 (OMIM:115150)
- MARS2: combined oxidative phosphorylation defect type 25 (OMIM:616430, 2/2)
- MAX (MYC associated transcriptional regulator X): polydactyly-macrocephaly syndrome (OMIM:620712, 1/3)
- MBTPS1: spondyloepiphyseal dysplasia, kondo-fu type (OMIM:618392, 1/1)
- MBTPS2: osteogenesis imperfecta, type 19 (OMIM:301014, 3/8)
- MED25 (mediator complex subunit 25): congenital cataract-microcephaly-nevus flammeus simplex-severe intellectual disability syndrome (OMIM:616449, 1/5); Basel-Vanagaite-Smirin-Yosef syndrome (ORPHA:464738, occasional)
- MEGF8: MEGF8-related Carpenter syndrome (OMIM:614976, 2/5)
- MFAP5: aortic aneurysm, familial thoracic 9 (OMIM:616166, 1/8)
- MME: Spinocerebellar ataxia type 43 (ORPHA:497764, frequent); spinocerebellar ataxia 43 (OMIM:617018, 4/7)
- MRAS: Noonan syndrome (ORPHA:648, very frequent)
- MYF5: ophthalmoplegia, external, with rib and vertebral anomalies (OMIM:618155, 1/5)
- MYH3: contractures, pterygia, and spondylocarpotarsal fusion syndrome 1A (OMIM:178110, very rare); Spondylocarpotarsal synostosis (ORPHA:3275, frequent)
- NALCN: hypotonia, infantile, with psychomotor retardation and characteristic facies 1 (OMIM:615419, 1/2)
- NEK1: short-rib thoracic dysplasia 6 with or without polydactyly (OMIM:263520, very rare)
- NEU1: Sialidosis type 1 (ORPHA:812, very frequent)
- NF1: Watson syndrome (OMIM:193520, 2/3); neurofibromatosis type 1 (OMIM:162200, 13/274)
- NKAP: intellectual developmental disorder, X-linked, syndromic, Hackmann-Di Donato type (OMIM:301039, 3/10)
- NKX2-5: Deletion 5q35 syndrome (ORPHA:1627, frequent)
- NKX3-2: spondylo-megaepiphyseal-metaphyseal dysplasia (OMIM:613330, 1/3)
- NOTCH2 (notch receptor 2): Hajdu-Cheney syndrome (ORPHA:955, occasional)
- NRAS: Noonan syndrome (ORPHA:648, very frequent)
- NSD1: Deletion 5q35 syndrome (ORPHA:1627, frequent)
- NXN: Autosomal recessive Robinow syndrome (ORPHA:1507, occasional)
- OBSL1: 3M syndrome 2 (OMIM:612921, 1/1)
- ORC1: Meier-Gorlin syndrome 1 (OMIM:224690)
- PCGF2: turnpenny-fry syndrome (OMIM:618371)
- PIEZO2: Marden-Walker syndrome (ORPHA:2461, frequent)
- PIGS (phosphatidylinositol glycan anchor biosynthesis class S): glycosylphosphatidylinositol biosynthesis defect 18 (OMIM:618143, 2/4)
- PLAA: PLAA-associated neurodevelopmental disorder (ORPHA:521426, frequent); neurodevelopmental disorder with progressive microcephaly, spasticity, and brain anomalies (OMIM:617527, 7/7)
- PLEKHM1: osteopetrosis, autosomal dominant 3 (OMIM:618107, 1/1)
- PLOD2: Bruck syndrome 2 (OMIM:609220)
- PPIB: osteogenesis imperfecta type 9 (OMIM:259440)
- PPP1CB: Noonan syndrome-like disorder with loose anagen hair 2 (OMIM:617506, 1/1)
- PPP1R21: neurodevelopmental disorder with hypotonia, facial dysmorphism, and brain abnormalities (OMIM:619383, 2/6)
- PTF1A: permanent neonatal diabetes mellitus-pancreatic and cerebellar agenesis syndrome (OMIM:609069, occasional)
- PTPMT1: neurodevelopmental disorder with ataxia and brain abnormalities (OMIM:621199, 1/6)
- PTPN11: LEOPARD syndrome 1 (OMIM:151100); Noonan syndrome with multiple lentigines (ORPHA:500, frequent); Noonan syndrome (ORPHA:648, very frequent)
- PYCR1: Geroderma osteodysplastica (ORPHA:2078, occasional)
- PYCR2: PYCR2-related microcephaly-progressive leukoencephalopathy (ORPHA:481152, occasional)
- RAB33B: Smith-McCort dysplasia 2 (OMIM:615222, 4/4)
- RAB3GAP2: Martsolf syndrome 1 (OMIM:212720)
- RAD21: Cornelia de Lange syndrome 4 (OMIM:614701, 1/2)
- RAF1: Noonan syndrome with multiple lentigines (ORPHA:500, frequent); Noonan syndrome (ORPHA:648, very frequent)
- RAP1B (RAP1B, member of RAS oncogene family): thrombocytopenia 11 with multiple congenital anomalies and dysmorphic facies (OMIM:620654, 1/5)
- RASA2 (RAS p21 protein activator 2): Noonan syndrome (ORPHA:648, very frequent)
- RIT1: Noonan syndrome (ORPHA:648, very frequent)
- RMRP: Cartilage-hair hypoplasia (ORPHA:175, occasional)
- RNF135: Overgrowth-macrocephaly-facial dysmorphism syndrome (ORPHA:137634, occasional)
- RNU4-2: neurodevelopmental disorder with hypotonia, brain anomalies, distinctive facies, and absent language (OMIM:620851, 2/11)
- ROR2: Autosomal recessive Robinow syndrome (ORPHA:1507, occasional)
- RPS6KA3: Coffin-Lowry syndrome (OMIM:303600); Symptomatic form of Coffin-Lowry syndrome in female carriers (ORPHA:276630, occasional); Coffin-Lowry syndrome (ORPHA:192, very frequent)
- RRAS: Noonan syndrome (ORPHA:648, very frequent)
- RRAS2: Noonan syndrome (ORPHA:648, very frequent)
- SIL1 (SIL1 nucleotide exchange factor): Marinesco-Sjögren syndrome (ORPHA:559, frequent)
- SKI: Shprintzen-Goldberg syndrome (ORPHA:2462, frequent); Shprintzen-Goldberg syndrome (OMIM:182212)
- SLC12A2: Kilquist syndrome (OMIM:619080, 1/1)
- SLC13A1: hyposulfatemia with skeletal dysplasia (OMIM:621654, 1/1)
- SLC2A10: arterial tortuosity syndrome (OMIM:208050, 2/15)
- SLC37A4: congenital disorder of glycosylation, type IIw (OMIM:619525, 1/1)
- SMAD2: Loeys-Dietz syndrome (ORPHA:60030, occasional)
- SMAD3: aneurysm-osteoarthritis syndrome (OMIM:613795, 1/8); Loeys-Dietz syndrome (ORPHA:60030, occasional); Aneurysm-osteoarthritis syndrome (ORPHA:284984, occasional)
- SMS: intellectual developmental disorder, X-linked, syndromic, Snyder-Robinson type (OMIM:309583); X-linked intellectual disability, Snyder type (ORPHA:3063, very rare)
- SNX14: Intellectual disability-coarse face-macrocephaly-cerebellar hypotrophy syndrome (ORPHA:397709, occasional)
- SOS1: Noonan syndrome (ORPHA:648, very frequent)
- SOS2: Noonan syndrome (ORPHA:648, very frequent)
- SOX5: Developmental and speech delay due to SOX5 deficiency (ORPHA:313892, frequent); Lamb-Shaffer syndrome (OMIM:616803)
- SOX9: campomelic dysplasia (OMIM:114290, 1/5)
- SP7: osteogenesis imperfecta type 12 (OMIM:613849, 1/1)
- SPRED2: Noonan syndrome 14 (OMIM:619745, 1/4); Noonan syndrome (ORPHA:648, very frequent)
- SPTAN1: neuronopathy, distal hereditary motor, autosomal dominant 11 (OMIM:620528, 1/1)
- SV2A: developmental and epileptic encephalopathy 113 (OMIM:620772, 1/2)
- TBCD: Early-onset progressive diffuse brain atrophy-microcephaly-muscle weakness-optic atrophy syndrome (ORPHA:496641, very rare)
- TBX3: Ulnar-mammary syndrome (ORPHA:3138, occasional)
- TBX6: spondylocostal dysostosis 5 (OMIM:122600, occasional)
- TELO2: TELO2-related intellectual disability-neurodevelopmental disorder (ORPHA:488642, occasional)
- TGDS: Catel-Manzke syndrome (OMIM:616145)
- TGFB2 (transforming growth factor beta 2): Loeys-Dietz syndrome (ORPHA:60030, occasional)
- TGFB3: Loeys-Dietz syndrome (ORPHA:60030, occasional); Rienhoff syndrome (OMIM:615582)
- TGFBR1: Loeys-Dietz syndrome (ORPHA:60030, occasional); Loeys-Dietz syndrome 1 (OMIM:609192, 2/5)
- TGFBR2: Loeys-Dietz syndrome 2 (OMIM:610168, 11/16); Loeys-Dietz syndrome (ORPHA:60030, occasional)
- TNFRSF11A: Juvenile Paget disease (ORPHA:2801, frequent)
- TNFRSF11B: Juvenile Paget disease (ORPHA:2801, frequent)
- TNNT1: nemaline myopathy 5C, autosomal dominant (OMIM:620389, 3/9); nemaline myopathy 5 (OMIM:605355); Amish nemaline myopathy (ORPHA:98902, frequent)
- TOE1: pontocerebellar hypoplasia type 7 (OMIM:614969, 1/13)
- TPM2: congenital myopathy 23 (OMIM:609285, 2/8)
- TRAF7: cardiac, facial, and digital anomalies with developmental delay (OMIM:618164, 17/42)
- TRIP11: Odontochondrodysplasia 1 (OMIM:184260)
- TRPS1: trichorhinophalangeal syndrome type I (OMIM:190350); Trichorhinophalangeal syndrome type 1 (ORPHA:77258, frequent)
- TRPV4: spondylometaphyseal dysplasia, Kozlowski type (OMIM:184252); Spondylometaphyseal dysplasia, Kozlowski type (ORPHA:93314, occasional); spondyloepiphyseal dysplasia Maroteaux type (OMIM:184095, 2/7)
- UBTF: Childhood-onset motor and cognitive regression syndrome with extrapyramidal movement disorder (ORPHA:500180, occasional)
- UCHL1: early-onset progressive neurodegeneration-blindness-ataxia-spasticity syndrome (OMIM:615491, 2/3)
- UPF3B: intellectual developmental disorder, X-linked, syndromic 14 (OMIM:300676, 1/11)
- VPS33A: mucopolysaccharidosis-plus syndrome (OMIM:617303, 1/2); Mucopolysaccharidosis-like syndrome with congenital heart defects and hematopoietic disorders (ORPHA:505248, occasional)
- VPS37A: Autosomal recessive spastic paraplegia type 53 (ORPHA:319199, frequent); hereditary spastic paraplegia 53 (OMIM:614898, 7/9)
- WNT5A (Wnt family member 5A): Autosomal dominant Robinow syndrome (ORPHA:3107, occasional)
- WNT7A: phocomelia, Schinzel type (OMIM:276820)
- XYLT1: Desbuquois dysplasia 2 (OMIM:615777, 1/7)
- XYLT2: spondylo-ocular syndrome (OMIM:605822, 1/2)
- ZDHHC9: intellectual developmental disorder, X-linked, syndromic, Raymond type (OMIM:300799)
- ZEB2: Mowat-Wilson syndrome (OMIM:235730); Mowat-Wilson syndrome due to a ZEB2 point mutation (ORPHA:261552, occasional); Mowat-Wilson syndrome due to monosomy 2q22 (ORPHA:261537, occasional)
- ZFX (zinc finger protein X-linked): intellectual developmental disorder, X-linked, syndromic 37 (OMIM:301118, 1/18)
- ZNF668: neurodevelopmental disorder with poor growth, large ears, and dysmorphic facies (OMIM:620194, 1/3)

Genes in whose patients this phenotype was looked for and not seen (1):
- ERI1 : Hoxha-Aliu syndrome (OMIM:620662, 0/3)
